# bile acid secretion

Organism: Rattus norvegicus
Source: Gene Ontology annotations
Aspect: biological process
Evidence codes: IBA biological aspect of ancestor; IDA direct assay; IEA electronic annotation; ISO sequence orthology; ISS sequence or structural similarity

The regulated release of bile acid, composed of any of a group of steroid carboxylic acids occurring in bile, by a cell or a tissue.

Genes annotated directly (9):
- Casr (calcium-sensing receptor): involved in, IDA PMID:11071898
- Ugt1a3 (UDP glycosyltransferase 1 family, polypeptide A3): involved in, ISS
- Nherf1 (NHERF family PDZ scaffold protein 1): involved in, ISS; ISO
- Slc51a (solute carrier family 51 member A): involved in, ISO
- Fabp1 (fatty acid binding protein 1): acts upstream of or within, ISO
- Slc51b (SLC51 subunit beta): involved in, IBA; IEA; ISO
- Ugt1a2 (UDP glucuronosyltransferase 1 family, polypeptide A2): involved in, ISO
- Stard10 (StAR-related lipid transfer domain containing 10): acts upstream of or within, ISO
- Abcb4 (ATP binding cassette subfamily B member 4): involved in, ISS; ISO

Identifier: GO:0032782
Parent terms: is a monocarboxylic acid transport; is a acid secretion
